# PD232255

Organism: Homo sapiens
Source: Probes & Drugs

Targets (5):
- AMPC: biochemical pActivity 6.15
- RECQL (RecQ like helicase): biochemical pActivity 5.8
- HPGD (15-hydroxyprostaglandin dehydrogenase): biochemical pActivity 4.7
- LMNA (lamin A/C): biochemical pActivity 5.15
- MAPT (microtubule associated protein tau): biochemical pActivity 4.4
